EBF4 (EBF transcription factor 4)
Homo sapiens, ChEA3 tissue library, skin

Content: genes co-expressed with the factor in samples of this tissue

Co-expressed genes (300):
NLGN2, MGAT3, ZNF853, ADGRB2, GDI1, CALY, GRAMD4P8, ARHGEF25, DCHS1, GAA, SDF4, PLD3, TP53I11, CPZ, CLIP2, GRID1, PTK7, PALM, LRP3, RP11-32B5.5, SOD3, MEGF8, NTN1, SCYL1, TMEM59L,
ADAMTS14, UBE2Q1, TOMM22P3, SHISA8, COL6A1, PTOV1, COL6A2, MLLT1, SDK1, SLC39A7, ALX4, PLXNB2, NUCB1, RASA4DP, TMEM109, PKN1, ABCA2, FKBP10, MBTPS1, KCNJ4, MRC2, BTBD2, PRKACA, STK32C, RAB11FIP3,
YY1P2, GGT7, CDK16, HS6ST1, CKB, SH3GL1, ZNF865, FAM234A, LAMB2, SIX5, FAM50A, IDUA, ADGRA2, PFKL, PAICSP3, MTA1, SECTM1, TBKBP1, KSR1, ABL1, PPP1R9B, EIF4A1P3, OS9, LLGL1, EIF2AK1,
PKD1P1, EMILIN1, P4HB, KDM4B, CCDC106, TMEM240, WFS1, GNAS, PI4KB, ADCY3, REPIN1, GTF2IP4, AC138969.4, MAP2K7, LOXL1, HMX1, CTB-50L17.10, UPF1, MBD3, CNTNAP1, ZNF703, DPPA2P1, NUMBL, MPND, HNRNPFP1,
C1R, ARSA, OSBPL5, RP11-216L13.17, LRP5, MAPK7, AEBP1, TMEM184B, DLG4, TAB1, HOXB9, NKX2-3, DIO3, OTUD5, ABCA3, PDIA2, ECE1, SIN3B, GRINA, CNOT3, ST6GALNAC6, PRKCSH, AP2A1, LRRC24, FZR1,
RAB3IL1, RHBDL3, SCAMP4, AP2A2, PI4KA, BRSK2, FAM171A2, LONP1, TBC1D9B, PBX2, CUEDC1, OGFR, BCORL1, MED16, NFATC4, MAPKAPK2, CSNK1G2, BIN1, KCNH2, TLE5, SBF1, ZNF503, SMARCB1, UBXN6, PPP1R12C,
IGFBP4, TMUB1, ZNF358, SNRNP70, MACROH2A2, CPSF1, MDK, IP6K1, PLXND1, FMOD, IRF2BP1, CDK3, LRP1, KCNB2, CHPF2, LMF2, PIP5K1C, HES4, MIER2, MEIS3, EEF2, IDH2, MAZ, HOXD13, SUPT6H,
MAGED4B, MED14P1, CALM3, TMEM259, MGRN1, NDUFAF4P3, STRN4, TMEM121, WIZ, PTPRU, ZDHHC1, LTBP4, VASH1, RABL6, RIPOR3, FOXP4, PPP6R2, TPCN1, RAB11B, HLA-C, BRSK1, OAF, ZFAND3, ERFE, RFNG,
TGFB1, ADCY6, SGSM3, WDTC1, BAG6, PNPLA2, RNF40, FKBP8, NOMO2, RP11-671E7.1, PTMS, PTPRA, CHMP4B, MXD4, ATP6V0E2, CRTC1, ZC3H7B, RANBP3, INPPL1, SLC4A2, ARID5A, DMPK, FBLN2, CIC, CD81,
PPP4C, CCDC102A, POFUT2, CC2D1A, MAN2B1, ISYNA1, MAPK3, HDAC6, ZER1, ITM2C, NID1, TP53I13, TAOK2, LZTS2, MAP2K2, SLC22A17, KDM5C, CTXN1, TBC1D10B, CDIPT, MGAT1, CD248, BOC, TMEM132A, MTSS2,
SIPA1, MMD2, AC097721.1, RHOXF1P3, MAF1, MGAT4B, SCAF1, MNX1, ZNF316, KHSRP, NYAP1, IPO4, FAM20C, NPDC1, TRIM8, CERCAM, AKIRIN2, MRGPRF, PRRC2A, TRMT2A, PKD1, CUL7, BDKRB2, RARA, CSNK1E,
RP11-958N24.1, IQSEC1, ZSWIM8, CD99L2, TYK2, AC007279.2, CLPTM1, EPHX1, RP11-1212A22.1, FLOT1, UBA1, DAB2IP, STRADA, FYN, ECEL1, UNC119B, PODN, ELFN1, PPP6R1, ACP2, EVA1B, ZNF428, TCEA2, ATP6AP1, IL9
